PMC9195629-Table1.xlsx-Supplementary Table 1-C-FOS FOS
Homo sapiens, Enrichr library Rummagene transcription factors

Study: PMC9195629
Set type: gene sets mined from supplementary tables of open-access papers
Resource: https://rummagene.com/

Genes (336):
TLE5, CAVIN1, WFDC5, WNT4, ARG1, ITGB4, MBOAT1, ITGB1, PHLDA1, MMP10, TPM1, BSG, CKAP4, EIF4B, HDAC6, RUNX1, PRCC, TMPRSS13, GAREM1, PDPN, VSNL1, RAP1GAP, DCUN1D3, YWHAZ, YPEL5,
UTRN, TGM1, C1QC, GSTA1, PDCD6IP, SERPINB2, GATD1, PGK1, DSC2, GSTA3, ATF7IP, DUSP7, KRT23, XDH, SLPI, KLF3, SPNS2, EAF1, GSTA2, HS3ST1, SPRED3, PLK3, MET, FOS, KLHDC4,
SACK1G, DIP2B, HOOK1, LCE1E, WFDC12, PARD6G, SLC4A7, TMPRSS11B, PIP5K1A, COXFA4L2, GLTP, KLK6, ACE2, IL36RN, MAU2, KLK12, HNRNPU, ALDH1A3, NQO1, MAPK6, MRFAP1L1, DYNC1LI1, YPEL3, DUSP14, PTBP3,
FLRT3, DEDD, CTNND1, PRSS8, HPGD, PAM, PRXL2B, DDX3X, MYH6, UBASH3B, MACF1, HMGA1, PPL, BNIPL, NKIRAS2, IGF2BP1, DAPK2, AKR1D1, NIT1, EPN3, GSAP, N4BP1, GPR137B, ARNT, DEGS2,
ENAH, CD44, ENDOD1, TMEM63B, FTH1, FOSL1, WDR1, KCTD4, CDC50B, CCNY, RAB31, MORF4L1, DSC1, ATP2C1, CXCR2, FADS3, EPS15, ABHD17C, HOMER3, SEMA3C, PIAS1, NGF, PDIA4, UBL7, SPINT1,
ADAM17, SETSIP, ALYREF, KRT13, ACADL, PARP12, DHCR24, TLCD3A, MXD1, CAT, SEMA6D, LY6E, GPAT3, FBLN1, FBLIM1, PMEPA1, CPNE2, SLC26A11, NUMB, CLIP4, GSR, SSR3, LAMB3, SPINK5, KLF7,
RUSC2, RNF39, ECM1, HMOX1, ADAM10, UCN2, ACP7, SKIL, IRF6, FETUB, PPIF, CPA4, TRIM16L, PXK, PFKL, KLK10, GALNT12, RALB, FABP4, YOD1, ATP6V0D1, TPM4, ODC1, CHMP4C, TOMM6,
PRAG1, RPS6KA6, PCDH7, PDZK1IP1, JAG1, UGCG, LPCAT1, ACTB, RRAS2, THBS1, MAD1L1, ASAP1, TRIM16, UBE2Q2, ELOVL4, CDC42BPA, TMEM117, ALOX12B, SQOR, TATDN2, SEPHS2, HSPA8, GSK3B, KDM5B, FLNA,
KLK9, CDCP1, SEMA4D, GIGYF2, FARSB, YWHAG, ENO1, BLCAP, GBA1, TMEM163, EPHX3, SHROOM3, TNPO1, COL17A1, SAMHD1, SHC1, KLK8, NCSTN, SULT2B1, GKN1, SGPP2, GALNT6, LYPD5, ESD, CCNG1,
PLK2, MRFAP1, RBBP4, CAMSAP2, RBPMS, MAN2A1, IDH1, GLRX, IL36G, CALR, ITGA6, SLC20A1, MPZL2, SPTBN1, OVOL1, B4GALT1, FSCN1, TENT5B, APLP2, DOCK1, PPP1R15A, RBP2, TMEM51, CNFN, TLE3,
DST, LAMA3, BFSP1, LPCAT4, CAPNS1, AREG, MAL2, TPM3, LCE1B, MMP3, GAP43, PTP4A1, AP1G1, NPTX1, MMP13, CTSD, RPL3, PHLDA2, JUP, DDX49, UBN2, TGM5, KLHL18, SET, GSTA5,
HBEGF, ZDHHC5, ANKRD50, EHF, PTGES, ASPNAT, PKM, LCE1C, GRHL2, TGFBI, CLTB, MAGED2, ELL2, GRAMD1C, KLK7, TWF1, SLC25A24, DENND2C, PRSS27, MAEL, MYO5B, UBL3, TTC22, RHOV, CBX3,
RAB8B, LYG1, ABCA12, GJA4, DEFB1, SOX15, CRABP2, SRMS, PTGS2, TMPRSS11A, PAK1, TPBG, HNRNPUL1, ITPRID2, RFNG, DUSP1, NFE2L2, RRM2, EVPL, STAP2, KCNN4, MID1IP1, KLF5, ATP6V1A, LAD1,
BCAR3, RSL24D1, DSG3, HOXA1, GAPDH, CTTN, NARS1, NHERF1, KLK11, AQP3, PMM2
